Disease: inflammatory bowel disease 14
Species: Rattus norvegicus
Database: Rat Genome Database disease ontology annotations
Description: An inflammatory bowel disease that has material basis in variation in the IRF5 gene on chromosome 7q32.
Identifier: DOID:0110895
Synonyms: IBD14
Parent terms: is a monogenic disease; is a inflammatory bowel disease
Evidence codes: ISO sequence orthology

Genes annotated directly (1):
- Irf5 (interferon regulatory factor 5): ISO from CTD | susceptibility, ISO from OMIM
